negative regulation of mitotic spindle assembly checkpoint signaling
Mus musculus, Gene Ontology annotations

Any process that stops, prevents, or reduces the frequency, rate or extent of negative regulation of mitotic spindle assembly checkpoint signaling.

Identifier: GO:0140499
Parent terms: is a negative regulation of cell cycle process; is a positive regulation of mitotic metaphase/anaphase transition; is a positive regulation of mitotic sister chromatid segregation; is a negative regulation of spindle checkpoint; is a regulation of mitotic cell cycle spindle assembly checkpoint
Regulates: negatively regulates mitotic spindle assembly checkpoint signaling
Child terms with annotated genes: deactivation of mitotic spindle assembly checkpoint (3)
Aspect: biological process
Evidence codes: IEA electronic annotation; ISO sequence orthology; ISS sequence or structural similarity

Genes annotated directly (2):
- Ska1 (spindle and kinetochore associated complex subunit 1): involved in, ISS; IEA; ISO
- Ska3 (spindle and kinetochore associated complex subunit 3): involved in, ISS; IEA; ISO

Further genes annotated to more specific terms (3):
Mad1l1, Prap1, Mad2l1bp
